# endoplasmic reticulum-Golgi intermediate compartment membrane

Organism: Aspergillus nidulans FGSC A4
Source: Gene Ontology annotations
Aspect: cellular component
Evidence codes: IBA biological aspect of ancestor; IEA electronic annotation

The lipid bilayer surrounding any of the compartments of the endoplasmic reticulum (ER)-Golgi intermediate compartment system.

Genes annotated directly (4):
- ANIA_02738 (retrograde cargo receptor ERV46): located in, IEA
- ANIA_02757 (SMP domain-containing protein): is active in, IBA
- ANIA_07679 (endoplasmic reticulum-Golgi intermediate compartment family protein): located in, IEA
- vma21: located in, IEA

Identifier: GO:0033116
Synonyms: ER-Golgi intermediate compartment membrane
Parent terms: is a bounding membrane of organelle; part of endoplasmic reticulum-Golgi intermediate compartment
